PP242
Homo sapiens, DSigDB

Evidence: kinase inhibitor profiling, MRC panel

Targets (30):
- BRSK2 (BR serine/threonine kinase 2): 4.0% of control activity at 10.00uM
- BTK (Bruton tyrosine kinase): 5.0% of control activity at 10.00uM
- CHEK2 (checkpoint kinase 2): 2.0% of control activity at 10.00uM
- CLK2 (CDC like kinase 2): 8.0% of control activity at 1.00uM
- CSNK1D (casein kinase 1 delta): 9.0% of control activity at 10.00uM
- DAPK1 (death associated protein kinase 1): 7.0% of control activity at 1.00uM
- DYRK2 (dual specificity tyrosine phosphorylation regulated kinase 2): 8.0% of control activity at 1.00uM; 7.0% of control activity at 10.00uM
- DYRK3 (dual specificity tyrosine phosphorylation regulated kinase 3): 5.0% of control activity at 1.00uM; 2.0% of control activity at 10.00uM
- EPHA2 (EPH receptor A2): 3.0% of control activity at 10.00uM
- EPHB3 (EPH receptor B3): 5.0% of control activity at 10.00uM
- FGFR1 (fibroblast growth factor receptor 1): 10.0% of control activity at 1.00uM; 2.0% of control activity at 10.00uM
- FLT1 (fms related receptor tyrosine kinase 1): 2.0% of control activity at 10.00uM
- HIPK2 (homeodomain interacting protein kinase 2): 14.0% of control activity at 1.00uM; 7.0% of control activity at 10.00uM
- JAK2 (Janus kinase 2): 13.0% of control activity at 0.10uM; 7.0% of control activity at 1.00uM
- LCK (LCK proto-oncogene, Src family tyrosine kinase): 4.0% of control activity at 10.00uM
- MAP2K1 (mitogen-activated protein kinase kinase 1): 10.0% of control activity at 10.00uM
- MAP3K9 (mitogen-activated protein kinase kinase kinase 9): 6.0% of control activity at 1.00uM
- MAP4K2 (mitogen-activated protein kinase kinase kinase kinase 2): 12.0% of control activity at 0.10uM; 5.0% of control activity at 1.00uM
- MAPK15 (mitogen-activated protein kinase 15): 6.0% of control activity at 10.00uM
- MELK (maternal embryonic leucine zipper kinase): 13.0% of control activity at 10.00uM
- MINK1 (misshapen like kinase 1): 6.0% of control activity at 1.00uM
- MKNK1 (MAPK interacting serine/threonine kinase 1): 12.0% of control activity at 10.00uM
- MYLK (myosin light chain kinase): 6.0% of control activity at 10.00uM
- PIM3 (Pim-3 proto-oncogene, serine/threonine kinase): 13.0% of control activity at 10.00uM
- PRKCA (protein kinase C alpha): 9.0% of control activity at 10.00uM
- RIPK2 (receptor interacting serine/threonine kinase 2): 10.0% of control activity at 1.00uM
- SRC (SRC proto-oncogene, non-receptor tyrosine kinase): 15.0% of control activity at 1.00uM; 2.0% of control activity at 10.00uM
- STK26 (serine/threonine kinase 26): 13.0% of control activity at 10.00uM
- STK3 (serine/threonine kinase 3): 10.0% of control activity at 10.00uM
- YES1 (YES proto-oncogene 1, Src family tyrosine kinase): -8.0% of control activity at 10.00uM
